# metanephric mesenchyme development

Organism: Sus scrofa
Source: Gene Ontology annotations
Aspect: biological process
Evidence codes: IEA electronic annotation; ISS sequence or structural similarity

The biological process whose specific outcome is the progression of a metanephric mesenchyme from an initial condition to its mature state. This process begins with the formation of metanephric mesenchyme and ends with the mature structure. Metanephric mesenchyme is the tissue made up of loosely connected mesenchymal cells in the metanephros.

Genes annotated directly (3):
- SIX4 (SIX homeobox 4): involved in, IEA
- WT1 (WT1 transcription factor): involved in, ISS
- OSR1 (odd-skipped related transcription factor 1): involved in, IEA

Further genes annotated to more specific terms (5):
- BMP7 (bone morphogenetic protein 7)
- SHH (sonic hedgehog signaling molecule)
- SMAD4 (SMAD family member 4)
- STAT1 (signal transducer and activator of transcription 1)
- TCF21 (transcription factor 21)

Identifier: GO:0072075
Parent terms: is a kidney mesenchyme development; part of metanephros development
Child terms with annotated genes: metanephric mesenchyme morphogenesis (3); metanephric mesenchymal cell proliferation involved in metanephros development (3); metanephric mesenchymal cell differentiation (3); metanephric cap development (1)
